Organism: Bos taurus
Source: Gene Ontology annotations
Aspect: biological process
Evidence codes: IBA biological aspect of ancestor

Genes annotated directly (2):
- MAFG (MAF bZIP transcription factor G): involved in, IBA
- MAFF (MAF bZIP transcription factor F): involved in, IBA

Further genes annotated to more specific terms (32):
- A0AAA9TQE8
- ABCA12 (ATP binding cassette subfamily A member 12)
- ALOX15B (arachidonate 15-lipoxygenase type B)
- BMP4 (bone morphogenetic protein 4)
- COPS3 (COP9 signalosome subunit 3)
- CYP27B1 (cytochrome P450 family 27 subfamily B member 1)
- DLL1 (delta like canonical Notch ligand 1)
- DSG1 (desmoglein 1)
- DSP (desmoplakin)
- ERBIN (erbb2 interacting protein)
- ETV4 (ETS variant transcription factor 4)
- EXTL3 (exostosin like glycosyltransferase 3)
- FOXC1 (forkhead box C1)
- KDF1 (keratinocyte differentiation factor 1)
- KRT14 (keratin 14)
- KRT36 (keratin 36)
- KRT84 (keratin 84)
- MACROH2A1 (macroH2A.1 histone)
- MED1 (mediator complex subunit 1)
- NCOA3 (nuclear receptor coactivator 3)
- NME2 (NME/NM23 nucleoside diphosphate kinase 2)
- OVOL2 (ovo like zinc finger 2)
- PKP1 (plakophilin 1)
- PRKCH (protein kinase C eta)
- ROCK2 (Rho associated coiled-coil containing protein kinase 2)
- SFN (stratifin)
- SHOC2 (SHOC2 leucine rich repeat scaffold protein)
- SRSF6 (serine and arginine rich splicing factor 6)
- TRIM16 (tripartite motif containing 16)
- WDR62 (WD repeat domain 62)
- ZBED2 (zinc finger BED-type containing 2)
- ZFP36 (ZFP36 ring finger protein)

GO term: regulation of epidermal cell differentiation
Any process that modulates the frequency, rate or extent of epidermal cell differentiation.
Identifier: GO:0045604
Parent terms: is a regulation of epithelial cell differentiation; is a regulation of epidermis development
Regulates: regulates epidermal cell differentiation
Child terms with annotated genes: negative regulation of epidermal cell differentiation (4); positive regulation of epidermal cell differentiation (20); regulation of keratinocyte differentiation (29)
